Organism: Homo sapiens
Source: Rat Genome Database disease ontology annotations
Evidence codes: EXP inferred from experiment; IAGP association of genotype and phenotype; IDA direct assay; IEP expression pattern; ISO sequence orthology; ISS sequence or structural similarity

Genes annotated directly (217):
- PRMT7: IAGP from ClinVar; IAGP from ClinVar PMID:25741868
- SLC2A2: EXP from CTD PMID:12048068
- NFKB1: ISO PMID:21643627
- NR1H4: EXP from CTD PMID:29142166 | severity, ISO PMID:23104131 | treatment, ISO PMID:12971955
- IL6: ISO PMID:19076162; ISO PMID:19205029
- POGZ: IAGP from ClinVar PMID:25741868
- ANGPTL4: EXP from CTD PMID:28842503; ISO PMID:15837923
- UMOD: IAGP from ClinVar PMID:25741868
- SLC12A2: IAGP from ClinVar PMID:25741868
- GPD1L: EXP from CTD PMID:25226513
- HADHB: EXP from CTD PMID:17116638
- GPT2: ISO PMID:15122758
- MT-TK: IAGP from ClinVar PMID:12784281
- POLG: IAGP from ClinVar PMID:11431686
- GLIS3: IAGP from ClinVar PMID:28492532
- POMC: EXP from CTD PMID:167377; IAGP from ClinVar
- NQO1: ISO PMID:17721935
- MTHFR: IAGP PMID:15834927
- HSPA5: ISO PMID:23647685 | treatment, ISO PMID:27813192
- NUS1: EXP from CTD PMID:33812996
- ETFDH: IAGP from ClinVar PMID:19758981
- LEPR: EXP from CTD PMID:25367288
- SERPINE1: EXP from CTD PMID:18641190
- CNDP2: EXP from CTD PMID:25226513
- CAT: EXP from CTD PMID:10860543; ISO PMID:21452373
- DHRS7: EXP from CTD PMID:25226513
- SREBF1 (sterol regulatory element binding transcription factor 1): EXP from CTD PMID:24469900 | treatment, ISO PMID:27813192
- PRKCD: IDA PMID:17596878
- CD163 (CD163 molecule): IEP PMID:26339412
- EPAS1: ISO PMID:14608355
- NLRP3: severity, IEP PMID:32282939
- PCYT1A: IAGP from ClinVar PMID:25741868
- MIR410: EXP from CTD PMID:22363424
- BBS4: IAGP from ClinVar PMID:28492532
- MIR17: EXP from CTD PMID:22363424
- ERN1: treatment, ISO PMID:27813192
- MIR503 (microRNA 503): EXP from CTD PMID:22363424
- ACAT1: treatment, ISO PMID:27813192
- FGF21: EXP from CTD PMID:24184811 | severity, IEP PMID:32195457
- OTC: ISO PMID:18823438
- APOE: EXP from CTD PMID:32853627; IAGP from ClinVar PMID:25741868; ISO PMID:29459263
- PTF1A: IAGP from ClinVar PMID:28492532
- MIR21: EXP from CTD PMID:33733575
- PPARD: EXP from CTD PMID:23851158
- BIRC3: EXP from CTD PMID:21664615
- CEL: IAGP from ClinVar PMID:25741868
- FOXA1: EXP from CTD PMID:24469900
- ASXL2: IAGP from ClinVar PMID:27693232
- MKS1: IAGP from ClinVar PMID:28492532
- MIR154: EXP from CTD PMID:22363424
- INS: EXP from CTD PMID:9048448; IEP PMID:18713300
- ACACA: ISO PMID:16485039
- SOCS1: ISO PMID:15240880
- EIF2AK3: treatment, ISO PMID:27813192
- DSCAM: IAGP from ClinVar PMID:28191889
- MIR197: EXP from CTD PMID:22363424
- GPX4: EXP from CTD PMID:26042203
- MSH6: IAGP from ClinVar PMID:23047549
- GNB1: IAGP from ClinVar PMID:28087732
- TLR2: treatment, ISO PMID:31509430
- PHIP: IAGP from ClinVar PMID:28492532
- PLIN2: EXP from CTD PMID:16439473; ISO PMID:17484887
- OPA1: IAGP from ClinVar PMID:12036970; ISO PMID:24663492
- HTR2B: IAGP PMID:33081272
- GLP1R: ameliorates, ISO PMID:35618993
- SLC13A5: EXP from CTD PMID:26303333
- MIR10B: EXP from CTD PMID:22363424
- CTSB: ISO PMID:18452148
- CD36: ISO PMID:19788606
- MIR183: EXP from CTD PMID:22363424
- MIR320A: EXP from CTD PMID:30125006
- SIRT6: EXP from CTD PMID:28536482
- ADIPOQ: IEP PMID:16115302; IEP PMID:20714777; ISO PMID:17006986
- AKT1: EXP from CTD PMID:32045588 | treatment, ISO PMID:25160038
- INSIG2: severity, ISO PMID:15096598
- CYCS: EXP from CTD PMID:10860543
- IFT172: IAGP from ClinVar PMID:25741868
- CEP290: IAGP from ClinVar PMID:25741868
- CYP1B1: EXP from CTD PMID:27036855
- COL3A1: EXP from CTD PMID:15787813
- IL10: ISO PMID:18267346
- PNPLA3: EXP from CTD PMID:25678388; IAGP PMID:21319195; IAGP from ClinVar PMID:21381068; 2 more | severity, IAGP PMID:23564580
- NOX4: treatment, ISO PMID:30298849
- ATF4: EXP from CTD PMID:27664470
- CYP27B1: ISO PMID:31175967
- PTGS2: ISO PMID:21643627
- MIR219A1: EXP from CTD PMID:22363424
- ALMS1: IAGP from ClinVar PMID:17594715; IAGP from ClinVar PMID:22876109; IAGP from ClinVar PMID:25741868
- MIR150: EXP from CTD PMID:22363424
- XBP1 (X-box binding protein 1): EXP from CTD PMID:24097666
- CPE: IEP PMID:24716593
- MYC: EXP from CTD PMID:24210820
- TLR4: EXP from CTD PMID:18641190 | treatment, ISO PMID:31509430
- ATP5IF1: EXP from CTD PMID:25226513
- JAK2: ISO PMID:22275361
- PEX5: ISO PMID:21756965
- PRKAA1: ISO PMID:19162361
- CYP7B1: EXP from CTD PMID:23391614
- RLIM: IAGP from ClinVar PMID:25741868
- MC4R: IAGP from ClinVar; IAGP from ClinVar PMID:14633862; ISS from MouseDO
- NREP: EXP from CTD PMID:25226513
- SLCO1A2: ISO PMID:16139386
- MIR139 (microRNA 139): EXP from CTD PMID:22363424
- NR1I2: EXP from CTD PMID:25182422
- GPT: EXP from CTD PMID:19481104; IEP PMID:30185098
- FOXA2: IAGP from ClinVar PMID:25741868
- MAP3K8 (mitogen-activated protein kinase kinase kinase 8): ameliorates, ISO PMID:26560698
- DGAT2: treatment, ISO PMID:17526931
- HADHA (hydroxyacyl-CoA dehydrogenase trifunctional multienzyme complex subunit alpha): IAGP PMID:7846063
- APOB: EXP from CTD PMID:12048068; IAGP from ClinVar PMID:22923420; IAGP from ClinVar PMID:28492532; 1 more
- MIR125A: ISO PMID:31988048
- INSR: ISO PMID:22546076 | treatment, ISO PMID:25160038; ISO PMID:30642871
- MFN2: ISO PMID:24663492
- ABCC2: ISO PMID:16139386
- MIR22 (microRNA 22): ISO PMID:32195457 | severity, IEP PMID:32195457
- MAT1A: EXP from CTD PMID:12060674
- MIR134: EXP from CTD PMID:22363424
- LDLR: EXP from CTD PMID:25554529; ISO PMID:29459263; ISS from MouseDO
- MIR384: EXP from CTD PMID:22363424
- INSIG1: ISO PMID:15096598 | severity, ISO PMID:15096598
- VDR (vitamin D receptor): IDA PMID:30905785; ISO PMID:30905785
- F2 (coagulation factor II, thrombin): EXP from CTD PMID:20008134
- ALDOB: IAGP from ClinVar PMID:15880727
- CREB1: ISO PMID:14614508
- SIRT1: EXP from CTD PMID:21321189; ISO PMID:21540183; ISS from MouseDO
- NR3C2: treatment, ISO PMID:30298849
- METTL3: EXP from CTD PMID:37236586
- STAT4: ISO PMID:16799967
- CYP19A1: EXP from CTD PMID:11929713
- SHC1: IEP PMID:17596878
- MIR148B: EXP from CTD PMID:22363424
- SEC63 (SEC63 protein translocation regulator): IAGP from ClinVar PMID:25741868
- RELA: ISO PMID:21643627
- PYCARD: severity, IEP PMID:32282939
- ABCC3: ISO PMID:17640958
- PTMA: EXP from CTD PMID:15885234
- CCL2: EXP from CTD PMID:29684222; ISO PMID:22983634
- DYSF: IAGP from ClinVar PMID:14678801
- WFS1: IAGP from ClinVar PMID:23595122
- CPS1: ISO PMID:20347174
- PPARG: IAGP from ClinVar PMID:21479595; ISO PMID:15112352 | treatment, ISO PMID:30298849
- GGT1: disease progression, IEP PMID:19670414
- TF: EXP from CTD PMID:20008134
- LMNA: IAGP from ClinVar PMID:17377071
- APOA1: treatment, ISO PMID:30231880
- HNF1A: IAGP from ClinVar PMID:25741868
- SUOX: ISO PMID:15144217
- STS: EXP from CTD PMID:24497646
- P3H2: IAGP from ClinVar PMID:24172257
- KEAP1: ISO PMID:22367278
- MIR449C: EXP from CTD PMID:22363424
- TNF: EXP from CTD PMID:23348005
- ACOX1: treatment, ISO PMID:30298849
- PON1: EXP from CTD PMID:26945512
- HAS3: EXP from CTD PMID:27042213
- LEP: EXP from CTD PMID:12661780; ISS from MouseDO | severity, IEP PMID:28281237
- MIR224: IEP PMID:25386083
- MET: EXP from CTD PMID:32045588
- LIPC: IAGP from ClinVar; IAGP from ClinVar PMID:12777476
- TRMU: IAGP from ClinVar PMID:19732863
- G6PC1: ISO PMID:29534506
- PPARA: EXP from CTD PMID:19124612; IEP PMID:16393287; ISO PMID:21929649
- PSMA5: EXP from CTD PMID:25226513
- KCNJ11 (potassium inwardly rectifying channel subfamily J member 11): IAGP from ClinVar PMID:15562009
- ALPL (alkaline phosphatase, biomineralization associated): IEP PMID:16197789
- ACACB: ISO PMID:16485039
- MIR542: EXP from CTD PMID:22363424
- SLC27A4 (solute carrier family 27 member 4): ISO PMID:16248953
- FIS1: ISO PMID:24663492
- LIG4: IAGP from ClinVar PMID:11779494
- FGFR1: severity, IEP PMID:32195457
- IFNA2: EXP from CTD PMID:31299271
- CXCL10: IEP PMID:25048951
- HM13: ISO PMID:27142248
- CXCL8: EXP from CTD PMID:23348005
- NR0B2: EXP from CTD PMID:27664470
- NFE2L2: EXP from CTD PMID:28555106; ISO PMID:22367278
- ABCA1: IAGP from ClinVar PMID:10431237; ISO PMID:15995177 | treatment, ISO PMID:26362727; ISO PMID:30130150
- PPARGC1A: ISO PMID:22521344; ISO PMID:23174781 | treatment, ISO PMID:23274094
- MTTP: EXP from CTD PMID:17303181; IAGP from ClinVar; IEP PMID:16697730
- F2R: EXP from CTD PMID:20008134
- WRN: IAGP from ClinVar PMID:16673358
- HHEX: EXP from CTD PMID:24469900
- IL18: ISO PMID:19084941
- MAPK8: ISO PMID:21540183
- DDIT3: EXP from CTD PMID:27664470
- SLC22A8 (solute carrier family 22 member 8): EXP from CTD PMID:25226513
- SOCS3: ISO PMID:15240880
- MPV17: IAGP from ClinVar PMID:23714749
- SERPINA6: EXP from CTD PMID:25226513
- MIR34A: EXP from CTD PMID:23834033
- FABP1: ISO PMID:17058218
- TMPRSS15: IAGP from ClinVar PMID:11719902
- HTR2A: IAGP PMID:33081272
- NR1D1: EXP from CTD PMID:27664470
- ADRB2: IAGP PMID:11718682
- IL1B: IEP PMID:24716593; ISO PMID:17436085
- SIRT7: EXP from CTD PMID:24210820
- PTEN: EXP from CTD PMID:27022031; IEP PMID:18166358; ISO PMID:15199412; 1 more
- IL13RA2: ISO PMID:18802068
- NR1H3: EXP from CTD PMID:23651738
- ATF6: treatment, ISO PMID:27813192
- CYP2E1: EXP from CTD PMID:18952117; IAGP PMID:14606109; ISO PMID:19404342
- ATP7B: EXP from CTD PMID:17303181; IAGP from ClinVar PMID:10051024
- GPX1 (glutathione peroxidase 1): EXP from CTD PMID:10860543 | treatment, ISO PMID:30298849
- MYO18B: IAGP from ClinVar PMID:25741868
- RIPK3: EXP from CTD PMID:26769846
- ADIPOR2: treatment, ISO PMID:19076162; ISO PMID:30225267
- SOD1: EXP from CTD PMID:27349771
- TXN: ISO PMID:18578693
- NEIL1 (nei like DNA glycosylase 1): EXP from CTD PMID:16446448
- GULOP: ISO from CTD PMID:25226513
- SOD2: EXP from CTD PMID:10860543
- UCP2: EXP from CTD PMID:10860543; ISO PMID:21114362
- CEBPB: EXP from CTD PMID:24469900
- GCK: ISO PMID:22925001
- CCL5: IEP PMID:28011329; ISO PMID:28011329

Genes annotated directly: IAGP from ClinVar (8):
EIF2S3 GNAS GPD1 GPIHBP1 HSD17B13 KMT2B LPL SIM1

Genes annotated directly: ISS from MouseDO (5):
ADK, IKBKG, LGALS3, LRP6, PLAU

Shown not to apply (1):
HFE

Further genes annotated to more specific terms (190):
ABCB1, ABCB4, ABCG5, ABCG8, ACADM, ACADVL, ACE, ACER3, ACO1, ACTA2, ACTB, ADAMTS13, ADH1A, ADH1B, ADH4, ADRA2A, ADRB3, AHCY, AHR, ALB, ALDH1A1, ALDH1B1, ALDH1L2, ALDH2, ALDH4A1,
ALOX15, AMFR, APOH, AR, ARRB2, ATG12, ATG5, ATG7, ATP5F1A, ATP5F1B, AZGP1, B3GAT1, BECN1, BHMT, BNIP3L, C1QC, C3, CA3, CCR2, CCR5, CD14, CD68, CHIT1, CLDN1, COBLL1,
COL1A1, CPT1A, CRP, CSF2, CXCL1, CYP17A1, CYP1A2, CYP27A1, CYP7A1, DNMT1, ECH1, EIF2AK1, ESR1, EZH2, FAS, FASN, FKBP5, FLNA, FOLR2, FOXO1, FTO, G6PD, GNMT, GPAM, GPBAR1,
GSR, GSTA1, GSTK1, GSTM1, GSTP1, GSTT1, HAMP, HFE, HMGCR, HP, ICAM1, IDE, IDH2, IFI30, IFNG, IFNL4, IGF1, IGF1R, IGFBP7, IL13, IL1A, IL1RN, IL3, IL4, IRF5,
IRS1, IRS2, KIF12, KLB, KLF5, KRT18, LAMA1, LBP, LIF, MCL1, MIR122, MIR155, MIR200B, MIR20A, MIR221, MIR222, MIR223, MLXIPL, MLYCD, MMP1, MMP13, MMP9, MRTFA, MYD88, NAMPT,
NGF, NLRC5, NOS2, NR5A2, NTS, NWD1, OCLN, PCK1, PDGFRB, PDK4, PEMT, PGRMC1, PHYH, PINK1, PKLR, PLA2G7, PON2, PPARGC1B, PPDPF, PRDX3, PRF1, PRKACA, PRKCA, PRKCE, PRKN,
RAG2, RARRES2, RCAN2, RDX, REN, RETN, SAMM50, SCARB1, SCD, SERPINA1, SERPINB2, SERPINF1, SIDT2, SIRT2, SIRT3, SIRT4, SLC22A4, SLC22A5, SMAD4, SREBF2, STAT3, STC2, TEAD1, TFF3, TFRC,
TG, TGFB1, TIMP1, TJP1, TLR9, TM6SF2, TNFAIP3, TNFRSF1B, TRIB1, TRIB3, TXNIP, UBD, ULK1, VLDLR, VWF

Disease: steatotic liver disease
A lipid storage disease characterized by the accumulation of large vacuoles of triglyceride fat in at least 5% of hepatocytes.
Identifier: DOID:9452
Synonyms: fatty change of liver; fatty liver; fatty liver disease; hepatic lipidosis; hepatic steatosis; hepatosteatosis
Parent terms: is a liver disease; is a lipid storage disease
Child terms with annotated genes: metabolic dysfunction and alcohol associated liver disease (57); metabolic dysfunction-associated steatotic liver disease (255); Reye syndrome (2); Congenital Visceral Steatosis (1)
